intracranial thrombosis
Rattus norvegicus, Rat Genome Database disease ontology annotations

Formation or presence of a blood clot (THROMBUS) in a blood vessel within the SKULL. Intracranial thrombosis can lead to thrombotic occlusions and BRAIN INFARCTION. The majority of the thrombotic occlusions are associated with ATHEROSCLEROSIS.

Identifier: DOID:4193
Synonyms: brain thromboses; brain thrombosis; Brain Thrombus; cerebral thromboses; Cerebral Thrombosis; cerebral thrombus
Parent terms: is a Intracranial Embolism and Thrombosis
Child terms with annotated genes: carotid artery thrombosis (10); intracranial sinus thrombosis (6); cerebral venous thrombosis (4)
Evidence codes: ISO sequence orthology

Genes annotated directly (4):
- Plat (plasminogen activator, tissue type): ISO from CTD PMID:8678742
- Pros1 (protein S): ISO from ClinVar PMID:10613647
- Serpinc1 (serpin family C member 1): ISO from CTD PMID:6636041
- Vwf (von Willebrand factor): ISO from CTD PMID:3111251

Further genes annotated to more specific terms (19):
F2, F3, F5, F9, Fbn2, Gp1bb, Gpx3, Hmox1, Itga2b, Itgb3, Kif11, Klkb1, Mthfr, Plau, Proc, Serpind1, Stxbp2, Thbd, Tlr2
